osmotic stress resistance: decreased (sodium chloride)
Nakaseomyces glabratus CBS 138, Candida Genome Database phenotype annotations

Parent terms: is a osmotic stress resistance: decreased

Genes whose perturbation gives this phenotype (1):
- TPS2 (trehalose-phosphatase TPS2): null, haploid, classical genetics PMID:39853120
